microRNA set: C-C chemokine receptor activity (GO:0016493)
Species: Mus musculus
Database: miEAA, GO Annotations indirect mature

microRNAs (9):
- mmu-miR-3473d
- mmu-miR-3112-5p
- mmu-miR-674-5p
- mmu-miR-3473c
- mmu-miR-202-3p
- mmu-miR-3059-5p
- mmu-miR-1897-5p
- mmu-miR-876-5p
- mmu-miR-376b-3p
